Curated Gene Ontology annotations of one organism
Evidence codes: IDA direct assay; ISS sequence or structural similarity

transaldolase activity (molecular function, GO:0004801)
- talB (Transaldolase): enables, IDA PMID:18687684; enables, ISS

cytoplasm (cellular component, GO:0005737)
- talB: located in, ISS

Organism: Escherichia coli O104:H4 str. 2009EL-2071
